Organism: Macaca mulatta
Source: Gene Ontology annotations
Aspect: biological process
Evidence codes: IBA biological aspect of ancestor; IEA electronic annotation

Genes annotated directly (1):
- F9: involved in, IEA; IBA

Genes annotated directly: involved in, IBA; IEA (4):
F13B, F7, PROZ, VWF

Genes annotated directly: involved in, IEA (31):
- GP1BB (glycoprotein Ib platelet subunit beta)
- SERPIND1 (serpin family D member 1)
- FGA (fibrinogen alpha chain)
- GP1BA (glycoprotein Ib platelet subunit alpha)
- F2RL3 (F2R like thrombin or trypsin receptor 3)
- ANGPTL4 (angiopoietin like 4)
- F3
- THBD (thrombomodulin)
- ANGPT1 (angiopoietin 1)
- PROC
- F2R
- F2RL2
- SERPINA10 (serpin family A member 10)
- ANGPTL6 (angiopoietin like 6)
- ANGPTL1 (angiopoietin like 1)
- FGG (fibrinogen gamma chain)
- ANGPTL7 (angiopoietin like 7)
- MMRN1 (multimerin 1)
- ANGPTL2 (angiopoietin like 2)
- ANGPTL3 (angiopoietin like 3)
- F2RL1 (F2R like trypsin receptor 1)
- ANGPT2 (angiopoietin 2)
- GP9 (glycoprotein IX platelet)
- ANO6 (anoctamin 6)
- P2RY12 (purinergic receptor P2Y12)
- FGL1 (fibrinogen like 1)
- FGB (fibrinogen beta chain)
- F2
- ANGPT4 (angiopoietin 4)
- F11
- F10

Genes annotated directly: involved in, IBA (5):
- F12
- F5
- HGFAC (HGF activator)
- MPIG6B (megakaryocyte and platelet inhibitory receptor G6b)
- VKORC1 (vitamin K epoxide reductase complex subunit 1)

Further genes annotated to more specific terms (49):
ADRA2A, ADRA2B, ADRA2C, APOH, AXL, BEND7, BLOC1S3, BLOC1S4, CD40LG, CTSG, DGKA, DGKB, DGKD, DGKE, DGKG, DGKH, DGKI, DGKK, DGKQ, DGKZ, F13A1, F8, FBLN1, FERMT3, FN1,
GATA1, GP5, HRG, ITGB3, ITPR3, LOC694289, P2RY1, PDGFRA, PEAR1, PF4, PPIA, RAP2B, RASA3, SLC6A4, STXBP1, STXBP3, THBS1, TREML1, TUBB1, TYRO3, UBASH3B, VAV1, VAV2, VAV3

GO term: blood coagulation
The sequential process in which the multiple coagulation factors of the blood interact, ultimately resulting in the formation of an insoluble fibrin clot; it may be divided into three stages: stage 1, the formation of intrinsic and extrinsic prothrombin converting principle; stage 2, the formation of thrombin; stage 3, the formation of stable fibrin polymers.
Identifier: GO:0007596
Synonyms: blood clotting
Parent terms: is a hemostasis; is a coagulation; part of wound healing
Child terms with annotated genes: platelet activation (50); blood coagulation, fibrin clot formation (14)
